Transcription factor: ZNF841 (zinc finger protein 841)
Species: Homo sapiens
Database: ChEA3 tissue library, breast
Content: genes co-expressed with the factor in samples of this tissue

Co-expressed genes (300):
ZNF160 ZNF528 ZNF432 ZNF83 N4BP2L2 BMS1P1 ZNF814 LRIG2 RGPD6 ZNF789 SMG1 ZNF264 ZNF417 RICTOR ZNF708 ZNF587 DMTF1 SYNE1 OGT ZNF518A RP11-33B1.1 DIP2A MDM4 CTD-2245F17.3 ZNF780B
MPV17L ZNF761 WASH5P ANKLE2 ZNF808 NPHP3 AGO3 PATJ SMG1P1 UBN2 ZNF767P PDXDC2P DGKH RP11-488L18.4 TVP23C NPIPB4 AP000769.1 ZNF440 TAF1 ZNF558 BCLAF3 CCNT2 SPG11 AGAP5 EP400P1
RP11-1023L17.1 ZNF621 OGA ZNF587B RP11-252A24.2 MAPKAPK5 PAXBP1 GTF2IRD2B ZFP14 ZNF577 REV1 CHD2 SETD4 ATM PHC3 LRRC37A3 HERC1 GPATCH2L MON2 ZNF606 CFAP44 ZBTB37 NFX1 GOLGA2P5 SLC35A3
ZKSCAN1 ZNF283 ENOSF1 NKTR SCAI SHPRH ZNF586 ZNF154 ZNF514 ZNF329 ZNF439 DPY19L3 SDHAP1 SLC23A3 GABPB2 SMG1P3 RBM6 RBM5 ZNF235 SPDYE16 STAG3L5P PARP6 INTS6 KCNJ13 VPS13D
ZNF544 ZNF562 ZFP30 SREK1 FTO TAOK1 ATXN1 BTAF1 AP000347.2 TSC1 KHDC4 ZFYVE16 ZNF37BP PTBP2 RSRP1 BAZ2B ODF2L VPS13B CFLAR ZNF91 ZNF506 ZNF611 ZNF605 PRDX3P1 USP32P2
HERC2P9 WSB1 ZNF8 ZNF280D ZNF875 VPS13C RP11-124L9.2 ACTR3C GTF2IRD2 RP11-274B21.1 INO80D PPIP5K1 THADA RAB11FIP1P1 CCDC93 HERC4 ZNF419 PLEKHM1P1 DDX17 RP11-419C5.2 ADGRV1 ZNF195 ZNF765 PARGP1 ASH1L
CCDC57 HOXD3 MYSM1 SZT2 ZNF525 GOLGA3 ZNF43 NR2C2 TYW5 ZNF266 NHLRC3 XRN1 ZNF549 ZNF700 ABHD18 IFT172 CPLANE1 RNF213 IPO5P1 DCAF16 USP34 ZNF776 TNRC6A ZNF117 ZNF292
SCAND2P MORC4 UBR4 GCC2 GK5 ZNF891 ZNG1A LRRC37A2 DNAJC10 THAP6 HECTD4 ARHGEF38 WDR19 CHFR ZNF616 ZNF772 ANKHD1 CH17-5A7.1 ZNF397 TTC6 MSH5 TTC14 TTLL3 RREB1 BMS1P2
DNHD1 RPL23AP34 ZNF615 NPIPB5 RP13-104F24.1 BIRC6 ZBTB25 SETX NFAT5 NOPCHAP1 SCAF11 STAG3L3 RPAP2 HEMK1 ZNF880 BLTP1 GTF2H2 FRYL PDPK2P AC092881.1 PLEKHH2 POTEI RPS6KA5 AGAP6 RGPD8
ZIK1 SMAD2 ARL17B ABCA5 ZNF793 ZSCAN22 BRWD1 SAR1B C2CD3 DPRXP4 CATSPERB BLOC1S6 CROCCP3 NAA25 ZMAT1 ARSG SPEF2 ZNF674 GOLGB1 WFDC1 ATP9B RPL32P3 HERC2P3 TRIM52 RBM33
CH17-64J14.4 CEP95 RP11-504P24.3 ZNF850 RP11-496H1.1 AF011889.5 HIVEP1 SENP6 FP325331.1 ZFYVE26 POLR1HASP SEC31B AHI1 FAM111A STAT2 ALG11 ZNF80 ZNF84 ASB3 SLC25A16 CH507-236L23.4 SLC15A2 AVIL RP11-823P9.3 EIF4A2P5
WDR27 ZNF33A DNAH1 RBM39 ZNF445 RSKR PLCE1P1 MGA CCDC66 PLEKHA5 PCGF3 VPS13A CCNL2 ZNF662 HUNK OR10S1 PRDM15 SULT1B1 TMEM161B KIAA2012 DYRK1A AC026348.1 PI4KAP2 KANSL1 TPM3P9
